Organism: Caenorhabditis elegans
Source: Gene Ontology annotations
Aspect: molecular function
Evidence codes: IEA electronic annotation

Genes annotated directly (1):
- F25B5.6 (Putative folylpolyglutamate synthase): enables, IEA

Further genes annotated to more specific terms (8):
- gcs-1 (Glutamate--cysteine ligase)
- gss-1 (Glutathione synthetase)
- paic-1 (Phosphoribosylaminoimidazole-succinocarboxamide synthase)
- ttll-11 (Tubulin polyglutamylase ttll-11)
- ttll-4 (Tubulin polyglutamylase ttll-4)
- ttll-5 (Tubulin polyglutamylase ttll-5)
- ttll-9 (putative tubulin polyglutamylase ttll-9)
- Y71H2AM.6 (DNA/pantothenate metabolism flavoprotein C-terminal domain-containing protein;Myotubularin phosphatase domain-containing protein)

GO term: acid-amino acid ligase activity
Catalysis of the ligation of an acid to an amino acid via a carbon-nitrogen bond, with the concomitant hydrolysis of the diphosphate bond in ATP or a similar triphosphate.
Identifier: GO:0016881
Synonyms: peptide synthase activity
Parent terms: is a ligase activity, forming carbon-nitrogen bonds
Child terms with annotated genes: tetrahydrofolylpolyglutamate synthase activity (1); glutamate-cysteine ligase activity (1); glutathione synthase activity (1); phosphopantothenate--cysteine ligase activity (1); phosphoribosylaminoimidazolesuccinocarboxamide synthase activity (1); protein-glutamic acid ligase activity (4)
